polyprenol biosynthetic process
Mus musculus, Gene Ontology annotations

The chemical reactions and pathways resulting in the formation of polyprenols, prenols with more than 4 isoprenoid residues, which may be all-trans, or a mixture of cis and trans.

Identifier: GO:0016094
Synonyms: polyprenol anabolism; polyprenol biosynthesis; polyprenol formation; polyprenol synthesis
Parent terms: is a isoprenoid biosynthetic process; is a polyprenol metabolic process; is a alcohol biosynthetic process
Aspect: biological process
Evidence codes: IBA biological aspect of ancestor

Genes annotated directly (1):
- Dhdds (dehydrodolichyl diphosphate synthase): involved in, IBA
